Organism: Xenopus laevis
Source: Alliance of Genome Resources disease annotations
Evidence codes: IEA electronic annotation

Associated genes (1):
- rsph1.L (radial spoke head component 1 L homeolog): implicated via orthology, IEA based on RSPH1 (Hsa)

Disease: primary ciliary dyskinesia 24
A primary ciliary dyskinesia that is characterized by autosomal recessive inheritance with sinopulmonary infection and subfertility and has material basis in homozygous or compound heterozygous mutation in the RSPH1 gene on chromosome 21q22.
Identifier: DOID:0110628
Synonyms: CILD24; CILIARY DYSKINESIA, PRIMARY, 24, WITHOUT SITUS INVERSUS; RSPH1-RELATED CONDITION
Parent terms: is a primary ciliary dyskinesia
